Organism: Homo sapiens
Source: CellMarker 2.0
Tissue: Skin
Condition: normal

Marker genes (8):
- ANXA1 (annexin A1): experiment (PMID 35013299)
- ARG1 (arginase 1): experiment (PMID 34721382)
- CD163 (CD163 molecule): experiment (PMID 32269145, 33317858, 34042322, 35013299); review (PMID 30953037)
- DAB2 (DAB adaptor protein 2): experiment (PMID 35013299)
- MERTK (MER proto-oncogene, tyrosine kinase): experiment (PMID 34721382)
- MRC1 (mannose receptor C-type 1): reported as CD206; experiment (PMID 32269145, 33317858, 34721382, 35003119)
- MSR1 (macrophage scavenger receptor 1): reported as CD204; experiment (PMID 34042322)
- TYMP (thymidine phosphorylase): experiment (PMID 35013299)

Cell type: M2 macrophage, Skin
Cell Ontology: CL:0000890
Papers: Epithelial-Macrophage Crosstalk Initiates Sterile Inflammation in Embryonic Skin. Frontiers in immunology 2021 (PMID 34721382) | Involvement of the myeloid cell compartment in fibrogenesis and systemic sclerosis. Nature reviews. Rheumatology 2019 (PMID 30953037) | Melanoma-specific bcl-2 promotes a protumoral M2-like phenotype by tumor-associated macrophages. Journal for immunotherapy of cancer 2020 (PMID 32269145) | Treatment of granuloma annulare and suppression of proinflammatory cytokine activity with tofacitinib. The Journal of allergy and clinical immunology 2020 (PMID 33317858) | Expansion of Fcγ Receptor IIIa-Positive Macrophages, Ficolin 1-Positive Monocyte-Derived Dendritic Cells, and Plasmacytoid Dendritic Cells Associated With Severe Skin Disease in Systemic Sclerosis. Arthritis & rheumatology (Hoboken, N.J.) 2021 (PMID 34042322) | Rubella Virus Infected Macrophages and Neutrophils Define Patterns of Granulomatous Inflammation in Inborn and Acquired Errors of Immunity. Frontiers in immunology 2022 (PMID 35003119) | Single cell transcriptomic landscape of diabetic foot ulcers. Nature communications 2022 (PMID 35013299)
